Organism: Homo sapiens
Source: Gene Ontology annotations
Aspect: biological process
Evidence codes: IDA direct assay; NAS non-traceable author statement

Genes annotated directly (1):
- ACSM1 (acyl-CoA synthetase medium chain family member 1): involved in, NAS PMID:11470804

Shown not to apply (1):
- ACOT4 (acyl-CoA thioesterase 4): involved in, IDA PMID:16940157

Further genes annotated to more specific terms (1):
ACADS

GO term: butyrate metabolic process
The chemical reactions and pathways involving any butyrate, the anions of butyric acid (butanoic acid), a saturated, unbranched aliphatic acid.
Identifier: GO:0019605
Synonyms: butanoic acid metabolic process; butanoic acid metabolism; butyrate metabolism; butyric acid metabolic process; butyric acid metabolism
Parent terms: is a short-chain fatty acid metabolic process
Child terms with annotated genes: butyrate catabolic process (1)
